Gene set: 500 genes up-regulated by MHV-A59 in murine spleen cells from GSE146074 5d
Species: Mus musculus
Database: Enrichr library COVID-19 Related Gene Sets 2021
Study: GSE146074
Set type: gene sets from coronavirus studies: infection signatures, host interactors and screen hits
Resource: https://maayanlab.cloud/covid19/

Genes (381):
Rpl26, Fcer1g, Rpl34, Timm23, C3, Bgn, Sumo2, Psmb3, Capza1, Psma6, Ppa1, Nme2, Psmd2, Pdia6, Psma5, Oas3, Pdia3, Igfbp7, Eif3b, Shmt2, Pcna, S100a11, Snrpb, Cox6b1, Eif5a,
M6pr, Rps11, Sem1, S100a8, Pkm, Atp6v1g1, Pld4, Napsa, Ppia, Vim, Psma4, Psmd3, Plac8, Arhgdib, Arpc3, Lcn2, Psmb10, Ybx1, Lgals3, Irf1, Coro1b, Stip1, Psmb5, Pfn1, Clu,
Ly6d, Ptpn6, Fermt3, Chmp2a, Ppp1ca, Cox8a, Hspd1, Rpl12, Gzmb, Nudc, Lgals3bp, Mcm5, Mybbp1a, Icam1, Gbp2, S100a9, Grn, C1qa, Rps26, Slc25a3, Actb, Anxa5, Vdac2, Ly6e, Hmgb2,
Rrm2, Gsr, Calr, Creld2, Lgals9, Tln1, Cct7, Ubb, Rpn2, Isg15, Rps27, Cyba, Hsp90aa1, Lap3, Rpl37, C1qc, Dazap2, Pml, Selplg, Tgm2, Itgb2, Cfb, Pdia4, Cct3, Hspa8,
Rpl31, Gstp1, Cotl1, Rpl10, Ctsz, Ndufb7, Eif3g, Parp14, Rpl18, Anxa2, Fgl2, Gnb2, Rpl30, Mdh2, Rap1b, Hspa9, Rplp0, Cxcl10, Rpl35a, Coro1a, Ddost, Txndc5, Itm2b, Rps25, Rpl39,
Psmb6, Hexa, Slc25a5, Ahcy, Fth1, C1qb, Capzb, Rps27l, Ppp2r1a, Cd52, Ap2s1, Pf4, Rpl18a, Pgd, Cct4, Trex1, Lcp1, Rbbp7, Hspa5, Pgam1, Rpl32, Ndufb9, Ldha, Gbp5, Ctsc,
Sdhb, Gzma, Plin2, Psmb7, Tkt, Tgfbi, C1qbp, Rpl27a, Psmd4, Rpl28, Pgk1, Impdh2, Psma7, Ahsa1, Ifitm3, Hyou1, Gbp3, Gabarap, Rpsa, Cs, Tcp1, Arf1, Top2a, Cox5b, Rps21,
Actg1, Ndufa2, Sh3bgrl3, Cap1, Rpl11, Hck, Xbp1, Psmb9, Zbp1, Lgals1, Tmem14c, Edf1, P4hb, Rpl29, Tubb4b, Usp18, S100a10, Tmed10, Prpf8, Ctsb, Actn4, Cct6a, Ywhae, Ddb1, Ctss,
Cox4i1, Calm1, Rpl7a, Cybb, Mif, Chchd2, Hsp90ab1, Cst3, Sqstm1, Vcam1, Psmb8, Psap, Raly, Clic1, Lamp1, Arpc1b, Rpl14, Sdhd, Pa2g4, Psme2, Uqcrc1, Chmp4b, Psmc4, Trafd1, Plvap,
Fbl, Rnf213, Gpx3, Cct5, Rpn1, Rpl36, Bsg, Serping1, Cstb, Cct8, Ubc, Sec61b, Wdr1, Syngr2, Rpl8, Cd53, Coxfa4, Hmox1, Hspe1, U2af1, Rps29, Ifitm2, Gapdh, Ifi35, Ctsd,
Hnrnpab, Cd48, Ube2s, Prdx1, Fkbp4, Camp, Pcbp2, Ranbp1, Cfp, Mpeg1, Gbp4, Sod1, Psma1, Rab5c, Rpl21, B2m, Eif3c, Mfge8, Rps28, Nhp2, Uqcrc2, Stat2, Rpl37a, Uba52, Kpna2,
Idh3b, Rps15a, Sdcbp, Cox5a, Rpl27, Cxcl13, Rps10, Ptbp1, Msrb1, Stat1, Ap2m1, Ran, Ifit3, Eif3l, Psmc3, Akr1a1, Arpc2, Atp6v0c, Atp1a1, Pou2af1, C4b, Rpl15, Tuba1c, Gbp6, Rps20,
Hsp90b1, Tmed9, Rps18, Gbp7, Npc2, Hk3, Ptma, Srgn, Pcbp1, Csf1r, Ganab, Sec61a1, Cd5l, Uba1, Sparc, Odc1, Hmga1, Rpl24, Ssrp1, Tuba1b, Ppib, Copb2, Sec11c, Cope, Cndp2,
Hint1, Arl6ip1, Irf7, Cfl1, Prdx5, Gnai2, Mzb1, Cd79a, Phgdh, Rpl13, Tap1, Vcp, Sdf2l1, Rps17, Hmgn2, Eif3i, Lmnb1, Ptges3, Psmb2, Bst2, Uqcrb, Rpl36al, Eno1, Coch, Taldo1,
Tspo, Themis2, Fcmr, Sec13, Btf3, Rpl6, Tpi1, Psme1, Cox6a1, Psmb4, Lgmn, Tyrobp, Rps12, Rac2, Tagln2, Hp, Il2rg, Copa, Hnrnpf, Mcm2, Rpl41, Rpl23a, Slpi, Eif4a1, Eif3d,
Mrpl52, Col4a1, Ostc, Crip1, Elob, Rps13
